KRT16
Homo sapiens, Harmonizome dataset Pathway Commons Protein-Protein Interactions

keratin 16, type I. The protein encoded by this gene is a member of the keratin gene family. The keratins are intermediate filament proteins responsible for the structural integrity of epithelial cells and are subdivided into cytokeratins and hair keratins. Most of the type I cytokeratins consist of acidic proteins which are arranged in pairs of heterotypic keratin chains and are clustered in a region of chromosome 17q12-q21. This keratin has been coexpressed with keratin 14 in a number of epithelial tissues, including esophagus, tongue, and hair follicles. Mutations in this gene are associated with type 1 pachyonychia congenita, non-epidermolytic palmoplantar keratoderma and unilateral palmoplantar verrucous nevus. [provided by RefSeq, Jul 2008] (NCBI Entrez Gene Database, 3868)

Link: http://www.ncbi.nlm.nih.gov/gene/3868
Set type: interacting protein
Association: protein-protein associations from low-throughput or high-throughput protein-protein interaction data
Measurement: association by data aggregation

Genes (1431):
OGT, TUFM, RAD50, PRDX2, RAB11FIP5, IDS, GGH, LGALS3BP, PPP3CB, PRSS1, LARP1, EXOSC2, FASN, KRT8, NAA15, CFB, ANXA1, JARID2, KPNA2, AP2B1, PPP1CA, NUDT21, SMARCA4, RAB15, SERTAD4,
IARS1, MATR3, RFC2, BLVRB, ARPC3, RRS1, SEC24B, DHX9, SLC25A6, CALM1, RPS6KA3, MRTO4, EIF3H, CAND1, AP2S1, RPS29, AMPD3, IGF2BP2, HNRNPF, RPS21, H1-10, SPR, PSMC4, HNRNPA3, SNRNP200,
H3-4, MAPK8, HMGB2, TARS1, SSRP1, ATG7, PFN2, AK2, CUL3, NUAK1, ACTR2, ACOT8, SLC48A1, KRT17, HSPA6, PUM1, SNRPD1, SMC4, VASP, UTP18, TMC1, HNRNPCL1, THRAP3, RPL18, MET,
RBM28, DSG4, RPL36, CYP2C8, ELAVL1, HSPA4L, ANP32A, SLC25A3, TNS3, SFPQ, MARK3, SAR1B, HYOU1, YTHDF2, HSD17B4, KLHL12, UBL5, TTLL12, LAT, EIF3D, PSMA4, ANXA2, FAU, AKR7A2, HNRNPU,
AHSA1, ERLIN1, RAC2, LMNA, ARFGEF2, PHGDH, SNRPD2, PPP4C, CFL1, RPS3, CKAP4, GARIN5B, NIPSNAP2, FTSJ3, ACADM, PWP1, DDX6, MAP1A, H2AC1, LIN7A, RPL35A, SF3B1, HSPE1, SLK, SPEF2,
ATP5F1A, LTBP4, SNRNP27, PYCR1, RBMX, SRSF5, RCN2, AGRN, PRKAG1, MIF, SLC6A9, TUBB, SMPDL3A, RPS13, IQSEC1, ACTN1, RPL8, PCNA, NUDT1, DRG1, RAB7A, DNAJC13, RESF1, FLII, PSMA7,
KCNMA1, ENO2, NBR1, GFAP, NXF1, NUFIP2, HIP1, PSMD2, IGLC1, COPB2, DDR1, KTN1, COPE, BUB3, ICAM4, HSPA1B, GLO1, CACYBP, EIF5A2, YWHAZ, SRSF10, RPLP0, TANK, HNRNPH2, LMNB1,
GPC4, RPS9, RARS1, ERVK-10, S100A11, TRIM28, PPP1CB, PSME3, LAMB2, HSD17B10, CAT, TOMM34, ALDH1B1, XAB2, SMC2, PSMC6, RPL7, AHNAK, SMARCC2, FGFR1, CABLES1, RPL22, APRT, YWHAQ, CORO1C,
KYAT3, RUVBL1, ZC3H11A, CSNK2B, SNRPC, TGM3, EEF2, GPC6, IGDCC4, QTRT2, RBMXL2, EPDR1, SNRPA1, EIF4A1, MCM7, PRPF3, ZC3H4, HBG2, AAMP, CDC45, NUP210, AFDN, KHSRP, THOC6, ALDH3A2,
DHX36, RPS6KA4, ARF5, ARF1, PES1, IGLL1, RPN1, RANBP6, PLS3, CNMD, IMPDH2, SQSTM1, CRKL, SHC1, RRP1B, SORBS3, FAM91A1, TAF15, AP4E1, AIMP2, AHCY, PSMD9, RPL23, NUP214, COA6,
GCN1, F7, ITIH1, TIAL1, KLB, EXOSC1, GM2A, SCN5A, CUL2, SACK1C, PDIA6, YARS1, AZGP1, RPS27, KRT85, KRT31, RPS19, SRI, RPL3, HNRNPDL, KRT6B, CHLSN, GLRX3, PSD4, SRSF9,
IGHG2, RPL26L1, DHX16, VAMP8, TGM4, TARDBP, RBM22, ENO1, TRAPPC11, POLR2A, LSM2, ACTC1, GRAP2, AZI2, BANF1, PSMA2, UBA5, NONO, ZNF510, CAPZA1, GRWD1, H1-1, HSPA4, TEFM, ERH,
UBE2NL, IGF2BP1, ACTB, WDR48, PDIA3, CTR9, ALDH18A1, CSNK1A1, TUT4, BCLAF1, TIA1, GP1BB, GEMIN4, RPS10, CDH12, DYNLL1, TTR, EPS15, ATP5PO, RPS3A, FTO, PEBP1, TFAM, MOV10, LRRC47,
LDHA, DDX18, KRT14, GSK3A, RBBP4, FNIP1, MCM3, SNRPD3, EIF3E, PLEC, TNIK, U2AF2, SPTAN1, GABARAPL1, GSTK1, KRT7, PIP, DDX5, SNRPE, SLIRP, RPS28, HADHB, DERL1, KRT18, RPS12,
HADHA, ITGB5, TPI1, DYNC1I2, RPL31, CROT, HNRNPUL2, XRN2, RAP2B, PF4V1, FLCN, MCM2, PIM1, PDZRN4, RPS18, YBX1, CTSD, TUBB4B, CHTOP, SHMT1, FLNA, PRH2, RUVBL2, RPL14, MRPL43,
TUBB2A, VCP, BCL2L2-PABPN1, NAP1L4, MAPRE1, NOP2, CLIC1, RBM8A, KRT32, KRT9, WDR36, SERPINH1, ATM, TTC9C, TCP1, RBM25, FOXK2, PRDX6, ITGA4, DDX17, KRT75, VDAC1, C8orf33, KRT5, ZC3HAV1L,
FGA, HCFC2, CTSA, IGHM, PABPC4, PAFAH1B3, APOB, UBA52, FYTTD1, TCHP, CAMK1D, PIN1, CAD, ECH1, SF3B2, SRRT, MKI67, SRSF8, PKP1, RPL17, STK33, ATP5F1C, CAMK2G, PCMT1, SAA4,
RPL32, VCL, ACP1, CRNKL1, LUC7L2, LYPLA1, RPL13A, KRT6A, DGKG, CDK1, HACD3, PRKCI, C1QBP, PSMD1, EBNA1BP2, ITGB4, GABARAP, SPTBN1, KIAA0232, H2BC13, EMD, STK10, SCRIB, ATAD3A, SRRM1,
XPNPEP3, ACOX1, MOCOS, LANCL1, EWSR1, VTA1, NAA38, AQR, RRP1, PRKAB1, HSPH1, H1-2, SKA1, HPX, DICER1, SLC9A8, LGALS1, RPLP1, KRT73, SART3, ACTBL2, PPBP, ALB, BAG4, AP2A1,
FER, SF3B3, PALB2, MAP1LC3B, GSTP1, DNAJA2, SURF4, HNRNPC, MDH2, CIRBP, DHX15, IRS4, RANBP1, TUBA1C, DDB1, RCBTB1, PPP2CB, CBX3, ANAPC1, RANGAP1, RBBP6, CNN3, CALCOCO2, TLN2, NEDD8,
PRSS3P2, DDX42, DNMT1, PPA1, HSPA7, PNMA2, IGF2R, SNX3, SKA3, SNRPA, INPPL1, PPT1, SEPTIN7, PDCD6, COASY, EXOSC10, EEA1, TOP2A, MYLK3, RPL19, KRT15, KRT78, SLC25A5, EGFR, PRKAG2,
RPL12, NME2, RPF2, ETF1, PRPF4, APOC1, SRSF2, RPS2, RAB10, RTRAF, RALY, PRPF40A, CDSN, AHSG, ATXN2L, PSMD13, NQO2, FN1, MTHFD1, FYCO1, IQGAP1, PRPF19, RDX, NQO1, NUP188,
GTPBP4, SMARCB1, EIF3G, NIF3L1, EPRS1, CHKB, PCBP1, CAPN1, PSMD12, CST3, CRK, YWHAG, NPM1, NEK9, PSMC3, MAGOH, RPL6, CFH, NUDT16L1, YTHDC1, MYBBP1A, MRE11, MACROD1, ILF2, HSPB1,
AGO1, EPS15L1, LARS1, GNAI3, EEF1A1, NCBP1, AARS1, ACTA2, IKBKE, FLG2, AMPD1, TBC1D15, NLRC4, PMVK, ILF3, PTGES3, EXOSC4, MAP4, ARMC2, PPP2R1B, SERBP1, CD2AP, BAG2, GLA, GMPPA,
IPO7, HBZ, RAE1, AIFM1, YBEY, LYZ, OR3A2, C1QA, RPS27L, MRPS23, TMED9, CSTB, CBR3, RPL24, RAB39A, DBN1, CALML5, SIK2, CCT7, STMN1, KRT10, TF, PLOD1, NACA, PAIP2,
CCT4, SNRPG, PTBP1, TENM3, PPIE, PRDX1, UBAP2L, POF1B, ST13, CRB1, CALR, KRT82, RPL10, CAPNS1, KRT35, CCAR1, PDPK1, RBM34, EIF3F, HSPA5, BCKDHA, YWHAB, SACS, MRPL19, NME1,
H2BC7, CCT3, TRAP1, UCK2, RPL15, TTN, ANXA4, PSMC1, PRPF6, ACAT1, SRSF4, H2AC4, CDK3, DMD, CLU, RPL23A, AAK1, MAP1S, TNK2, CCDC9, APOA4, SEC23B, SMARCC1, SRSF3, BCAS2,
S100A8, RPS4X, SCAP, EFTUD2, VARS1, TIMM50, CUL1, MYL4, CPSF6, UTRN, APOBEC3B, RPS15A, ZYX, HAT1, LYPLA2, PKN2, RBMXL1, ALDOC, ALDOA, SYNCRIP, PRKCZ, GYG1, RCC1, PSMD3, COPS5,
YBX3, PHF5A, SERTAD3, U2SURP, CAMK2D, YES1, MAPK1, PRDX3, NUDC, SFN, DPF2, IGF2BP3, VPS35, MARK1, PRMT5, RPL26, STBD1, PPP2CA, CSE1L, CEP44, TTBK2, HMGA1, CKB, RASSF5, RPSA,
MAP7, PRKAA1, SARS1, TMED10, RLF, MPP2, MAP3K11, NPHS1, TEX10, MCCC1, PAPPA, GPI, FBL, LIMA1, LRRC15, GOLGA2, DNAJC10, R3HCC1, PIGK, PTPN11, HNRNPD, RFC1, PC, SEC23A, CCT5,
HNRNPM, KRT13, FAM169A, SRSF12, TGM1, SCAF1, FAM120A, PNP, RAC1, HSPD1, CDK4, HSP90AB2P, RPL27A, POFUT2, PRPF8, EIF4E, IST1, NLRP1, DAP3, DDX24, EIF2AK2, WDFY3, RPS11, IGKC, RFC5,
RPN2, PDE4B, CHMP4B, NEDD4, FMR1, PRSS3, GTF3C3, ULK3, SERPING1, RPS25, EIF3A, ATG3, BYSL, CHMP2A, PSMB5, TTPAL, SNRNP70, CPSF1, NDUFS3, PPP2R1A, SEC24A, TXNDC2, PRPF38B, WDR45B, CPAP,
GJC2, DUT, GRPEL1, CYP4Z2P, MLEC, RBM39, PRKACA, SETDB2, ARG1, GAPDH, ACACA, CLTCL1, PPP1CC, SETX, MIA2, LETM2, KPNB1, RBBP7, PUF60, PCED1B, DNAAF4, H2AZ2, CUL9, TUBA1B, MMP2,
GANAB, FLG, THOC2, SERPINB12, GSN, TUBB6, ACTN4, GPRC5A, PCBP2, SF1, TRA2B, SNRNP40, DLST, PARP1, FLNB, RPL34, SMCHD1, CACNA1I, KRT1, MACF1, KRT71, EIF4A3, HNRNPAB, DLD, HMGB1,
NFKB1, HSP90AB1, HSPA1L, SGO2, VSIG8, CWC22, ATG16L1, HNRNPA1, SAP18, AURKB, APOA2, CWC15, FLNC, SERPINB13, CCT2, SLC1A5, NCOA3, POLR1A, KRT24, RPL27, KRT81, TNPO1, ALDH9A1, EEF1B2, H1-0,
RPL35, DHX57, PRKCSH, TMED2, KRT6C, PCCB, CCT8, AURKA, MTREX, CPSF7, SEC31A, NDUFA2, XRCC6, RANBP3, GMPS, FUS, CSNK2A1, STAU1, PYGL, UNC80, CLCA2, GNB1L, RPS24, JUP, G3BP1,
RPS5, DSG1, ECPAS, RPS6KA6, FKBP4, EPN1, PFN1, PRPH, PRKAA2, RPS20, HNRNPH3, SERPIND1, MCM5, PDCD10, EXOC6, ANP32B, SNW1, EEF1D, STRBP, NOM1, SSR4, UBASH3B, BRIX1, EIF5A, HLA-B,
NCOA7, CNBP, WDR77, AOAH, RPL18A, SF3B4, RNMT, KRT19, WDR5, HEATR1, FSCN1, OR2T6, RFX7, CANX, ACO2, DECR1, VAPA, SGPL1, HDAC6, PPL, MYH9, TXN, PTPN5, TP53BP1, ESD,
RPL37A, CDCP1, MCCC2, HNRNPH1, GUCY2F, SSBP1, QDPR, KIDINS220, MVP, DYNC1LI2, GART, EZR, PPP2R2B, PLRG1, RPL13, HBE1, GABBR1, PIK3R2, AP2M1, TSLIG3A, CDC42, ZNF638, IRGQ, TRIM21, PHB2,
PCDH1, PDXK, YTHDC2, HSP90AA2P, TRIM45, GTF2B, LARP4B, PDHA1, PSMB4, EPPK1, CHCHD3, KRT80, PDIA4, MAGOHB, PRP4K, KRT33B, DST, PPIH, GARS1, TIAM1, RAN, HK2, PRDX4, EXOSC9, OR8D2,
SNRPF, MRPS27, RPLP2, MARK2, SYK, PABPN1, APOC3, RPL7A, CAPZB, KCNH2, KEAP1, PPIA, H1-4, KRT76, ZNF326, NUCLEOLIN, HNRNPA0, ATP5F1B, NUP88, DYNC1LI1, DNAJC7, CP, PLAG1, MDN1, ESYT1,
EXOSC3, DCD, ABCE1, PPIL1, ANK2, PRKDC, STRAP, DSC1, WBP2, DNM2, ZC3HAV1, DNTT, PKN1, HBA2, HNRNPUL1, EEF1G, PSMC2, PGAM2, MCM4, SEC24C, DSC2, KRT2, RPA1, VTN, GYS1,
COPB1, RPL10L, NAPA, FOXK1, RPL10A, RBM4, ALYREF, PURA, HCFC1, UBC, HERC2, YAE1, NAT10, MACROH2A1, LGALS7B, ACTR3, PLOD3, IMMT, EDC4, CDC5L, FUBP3, ITGA5, MEMO1, TSR1, DOK7,
RAB1A, RPS16, COL8A1, TBC1D2B, TOP1, HNRNPA2B1, PEF1, PTK2B, RO60, RAP1B, PRRC2C, RPL5, ZNF292, PGAM5, SRRM2, RBM4B, RPS23, XPO1, COPA, C4A, DDX39B, RRBP1, LRRC59, PHB1, NSUN2,
EIF3I, RPL28, PCM1, PACS1, DNAJA1, SUGP2, SNRPB2, SNRPB, ATP5MG, DDX41, ZCCHC8, PPID, TNRC6B, TUBA4A, SAFB, EIF4G2, ADAMTSL4, HIP1R, SPATA31A7, IGKV1-5, H2AC7, RPS6, RPS17, NUP155, ABCD3,
ROBO3, STAT5B, DKC1, NUMA1, EIF4H, SKA2, CTPS1, HRNR, KBTBD6, STOM, MSH6, GTF2I, SUB1, RYR2, CLTC, NIPSNAP1, ITGA2, EIF3B, HBG1, STK4, SPAST, ATP2A2, EIF2S1, STON2, CAMTA1,
LSM3, HUWE1, ZNF232, TMPO, ANKRD17, CUL4B, UBR4, TSC22D1, RPL30, DSP, ZNF207, SLC2A1, SMARCA5, SRPK1, LRPPRC, PTPN23, AGA, HSP90B1, RACK1, ADRA1B, RPS6KA1, CSTA, CNOT1, MARS1, RBM14,
RAB35, HSP90AA1, ATP1A2, PDHB, KRT3, QKI, APOC2, P4HB, LLGL1, TFG, IPO5, IGHG1, NTPCR, CDCA4, PSMD11, HSPA8, FUBP1, G3BP2, UPF1, DDX27, XPO5, ABCA6, ATP6V1G2, PRKCD, PCCA,
PRKCA, SERPINB3, ASAH1, C1QC, DYNC1H1, RFC4, PYM1, WDR62, TUBB3, PFDN2, SLC25A13, GEMIN5, SRP9, TNK1, VDAC2, HEBP1, HDAC1, NSMAF, NOP56, SAMHD1, RPS8, CTSH, PSMC5, ACIN1, PSMD4,
PDCD6IP, DLAT, PGK1, HNRNPL, CAPRIN1, MBNL1, DNAJB1, RNPS1, PSMB2, SSB, EIF3C, TYMS, RECQL4, CBS, SDHB, U2AF1, SND1, APOE, STIP1, ARCN1, HNRNPK, EIF4G1, RAB33B, FERMT3, PABPC1,
UBE2M, MTPN, GALK1, CDC40, XRCC5, NDUFS1, RCC2, HP, RPL38, PRPF39, SRP14, AIMP1, H2BC21, SF3A1, BOLA2, NUP93, PI4KA, CLTA, AGO2, ATP5ME, VCAM1, GRSF1, ITSN2, DARS1, EIF3L,
RPTN, KLK3, PRMT1, CHD4, PSPC1, JUN, ZC3H13, DOK1, TPR, RAVER1, F2, PEG3, CARM1, PLA2G4F, PRKAB2, CBL, TUBB1, GAR1, RAB3GAP2, DDX3X, TAGLN2, RPL7L1, GOLGA7, EEF1A2, KIF2C,
PKM, TBK1, C18orf32, GOLGB1, SACK1H, OBSL1, SON, KRT4, BCAP31, H4C6, ARL2, QARS, CCT6A, GRB2, MELK, RPL11, CFD, HPRT1, AP1M1, SIK3, IQCB1, MYL6, VIM, MAPK14, MARK4,
HNRNPR, DDX20, DDX39A, ANKHD1, RPS26, PSMB1, SRSF7, DIAPH1, MYO18A, CCNT1, CAMKK2, PHC3, TSR2, TMEM160, RTCB, SUPT16H, HTATSF1, ACACB, SRSF6, QPCT, SERPINB4, MRPL12, SDCBP, LSM12, HSPA9,
RPS7, PSMA1, YWHAE, GNL3, AGL, FBXO22, NAP1L1, PSMA6, S100A7, RBM3, RSL1D1, PFKP, WDR11, ZC3H14, ELN, PAICS, RANBP2, EIF3K, SLA2, FLOT1, DDOST, APOA1, ACTL6A, DAZAP1, KARS1,
LDB3, RTKN2, EIF6, DHX30, DDX21, SERPINB2, SH3BP5, SLC16A1, TRA2A, POLR1C, ATG4B, TCERG1, LONP1, S100A16, LGMN, CASC3, GSK3B, SRM, ANXA7, DDX1, SRSF11, COXFA4, CYCS, SMC1A, SDHA,
S100A9, NOC3L, KRT77, ANKFY1, CAVIN1, RPL4, GABARAPL2, GAK, PICALM, DGAT2L7P, POLR2E, NIP7, PFKL, PNN, HP1BP3, LYAR, TBKBP1, PCBD1, MAP1B, BMP2K, FARSB, NKRF, SAFB2, RPL21, SRSF1,
HSDL2, RBM7, ALDH2, ACSM3, STK3, RPS14
